PCDHA9 (Homo sapiens): relations recorded in curated interaction databases

PCDHA9 interacts with CD276 (BioGRID) [PMID 33961781]; CRK (IntAct) [PMID 17474147]; DDR1 (BioGRID) [PMID 33961781]; ECE1 (BioGRID) [PMID 33961781]; HBD (BioGRID) [PMID 33961781]; ITFG1 (BioGRID) [PMID 33961781]; LONP2 (IntAct/BioGRID) [PMID 28514442, 33961781]; LRFN1 (BioGRID) [PMID 33961781]; MLYCD (IntAct/BioGRID) [PMID 28514442, 33961781]; PCDHA10 (IntAct/BioGRID) [PMID 28514442, 33961781]; PCDHA11 (BioGRID) [PMID 33961781]; PCDHA3 (IntAct/BioGRID) [PMID 28514442, 33961781]; PCDHA4 (IntAct/BioGRID) [PMID 28514442, 33961781]; PCDHA7 (IntAct/BioGRID) [PMID 28514442, 33961781]; PCDHAC2 (BioGRID) [PMID 33961781]; PCDHB10 (BioGRID) [PMID 33961781]; PCDHB14 (BioGRID) [PMID 33961781]; PCDHGA10 (BioGRID) [PMID 33961781]; PCDHGA11 (BioGRID) [PMID 33961781]; PCDHGA12 (BioGRID) [PMID 33961781]; PCDHGA4 (BioGRID) [PMID 33961781]; PCDHGA6 (BioGRID) [PMID 33961781]; PCDHGA9 (BioGRID) [PMID 33961781]; PCDHGB2 (BioGRID) [PMID 33961781]; PCDHGB5 (BioGRID) [PMID 33961781].
PCDHA9 interacts with PCDHGB6 (BioGRID) [PMID 33961781]; PCDHGB7 (BioGRID) [PMID 33961781]; TMEM30A (BioGRID) [PMID 33961781]; TNFSF9 (BioGRID) [PMID 33961781]; ULBP3 (BioGRID) [PMID 33961781]; ZNF622 (BioGRID) [PMID 33961781].